Organism: Saccharomyces cerevisiae S288C
Source: Gene Ontology annotations
Aspect: biological process
Evidence codes: IBA biological aspect of ancestor; IDA direct assay; IEA electronic annotation; RCA reviewed computational analysis

Genes annotated directly (1):
- GLN1 (glutamate--ammonia ligase): involved in, IDA PMID:6129248; IEA; IBA; RCA

GO term: L-glutamine biosynthetic process
The chemical reactions and pathways resulting in the formation of L-glutamine.
Identifier: GO:1901704
Synonyms: L-glutamine anabolism; L-glutamine biosynthesis; L-glutamine formation; L-glutamine synthesis
Parent terms: is a L-glutamine metabolic process; is a glutamate family amino acid biosynthetic process
